GO term: galactoside binding
Species: Macaca mulatta
Database: Gene Ontology annotations
Description: Binding to a glycoside in which the sugar group is galactose.
Identifier: GO:0016936
Parent terms: is a carbohydrate derivative binding
Aspect: molecular function
Evidence codes: IBA biological aspect of ancestor; IEA electronic annotation

Genes annotated directly (4):
- LGALS2 (galectin 2): enables, IBA
- LGALS4 (galectin 4): enables, IEA
- LOC100427967 (galectin-9): enables, IBA
- LOC106993942 (galectin-9B): enables, IBA
